Organism: Homo sapiens
Source: Harmonizome dataset DisGeNET Gene-Disease Associations
Set type: disease
Association: gene-disease associations curated from genetic association studies
Measurement: genetic association by data aggregation from genome-wide association and other genetic association studies

Genes (19):
PSMA5 HBA1 SCN8A COL9A2 COL9A1 SEA HBD NPRL3 COL9A3 COMP PMCH HBG1 PAPPA ACOT13 AP5Z1 FBLIM1 GOPC HBA2 HBZ

Gene set: Alpha^0^ Thalassemia
Link: https://www.disgenet.org/browser/0/1/0/C0272002
